# decreased succinate dehydrogenase (ubiquinone) activity

Organism: Schizosaccharomyces pombe
Source: PomBase single-locus phenotype annotations

A molecular function phenotype in which the observed rate of succinate dehydrogenase (ubiquinone) activity is decreased.

Genes whose perturbation gives this phenotype (3):
- yta12 (m-AAA protease Yta12): yta12delta (deletion, Enzyme assay data) PMID:21354177
- lon1 (Lon protease): lon1delta (deletion, Enzyme assay data) PMID:21354177
- grx5 (monothiol glutaredoxin Grx5): grx5delta (deletion, Enzyme assay data) PMID:20085751

Identifier: FYPO:0004130
Synonyms: reduced succinate dehydrogenase (ubiquinone) activity
Parent terms: is a abnormal succinate dehydrogenase (ubiquinone) activity
